microRNA set: NDUFS8
Species: Homo sapiens
Database: miEAA, NPInter mature

microRNAs (11):
hsa-miR-140-3p, hsa-miR-142-3p, hsa-miR-300, hsa-miR-3116, hsa-miR-329-3p, hsa-miR-342-3p, hsa-miR-377-3p, hsa-miR-381-3p, hsa-miR-4283, hsa-miR-487a-3p, hsa-miR-532-3p
